Organism: Saccharomyces cerevisiae S288C
Source: Saccharomyces Genome Database phenotype annotations

Genes whose perturbation gives this phenotype (1):
- PDR5 (ATP-binding cassette multidrug transporter PDR5): null, classical genetics PMID:24333836; reduction of function, classical genetics PMID:24333836

Phenotype: resistance to chemicals: absent (2,3,5-triphenyltetrazolium chloride)
Parent terms: is a resistance to chemicals: absent
